Organism: Macaca mulatta
Source: Gene Ontology annotations
Aspect: biological process
Evidence codes: IBA biological aspect of ancestor; IEA electronic annotation

Genes annotated directly: involved in, IBA (12):
ZC3H10, RBM12, HNRNPH3, PTBP3, PRX, PTBP1, AHNAK2, GRSF1, RBM20, PTBP2, ZNF638, RBM12B

Genes annotated directly: involved in, IEA (24):
- A0A1D5Q1A7
- BRDT (bromodomain testis associated)
- CCAR2 (cell cycle and apoptosis regulator 2)
- CCNL1 (cyclin L1)
- FAM50A (family with sequence similarity 50 member A)
- FASTK (Fas activated serine/threonine kinase)
- HNRNPA1 (heterogeneous nuclear ribonucleoprotein A1)
- HNRNPH1 (heterogeneous nuclear ribonucleoprotein H1)
- HNRNPH2 (heterogeneous nuclear ribonucleoprotein H2)
- HNRNPLL (heterogeneous nuclear ribonucleoprotein L like)
- ILDR1 (immunoglobulin like domain containing receptor 1)
- ILDR2 (immunoglobulin like domain containing receptor 2)
- KHDRBS1 (KH RNA binding domain containing, signal transduction associated 1)
- METTL4 (methyltransferase 4, N6-adenosine)
- MYOD1 (myogenic differentiation 1)
- RBFOX1 (RNA binding fox-1 homolog 1)
- RBFOX2 (RNA binding fox-1 homolog 2)
- RBFOX3 (RNA binding fox-1 homolog 3)
- SNRNP70 (small nuclear ribonucleoprotein U1 subunit 70)
- SON (SON DNA and RNA binding protein)
- SRSF1
- TRA2B (transformer 2 beta homolog)
- TRIM72 (tripartite motif containing 72)
- ZNF326 (zinc finger protein 326)

Genes annotated directly: involved in, IEA; IBA (7):
CLK2, CLK4, MBNL2, HNRNPL, MBNL3, CLK3, MBNL1

Genes annotated directly: involved in, IBA; IEA (10):
AFF2, AHNAK, AKAP17A, CLK1, ESRP1, ESRP2, HNRNPF, LOC703365, RBM38, SRRM4

Further genes annotated to more specific terms (79):
HNRNPK, SETX, CELF2, PUF60, THUMPD2, RBM15, FAM120A, KHDRBS3, CELF6, ANGEL2, YTHDC1, RBM24, PCBP4, H1-2, CELF4, RBM22, METTL16, SRSF12, SRSF6, A0A5F7ZPQ2, WTAP, SRSF3, QKI, RBM11, HNRNPU,
NOVA2, ERN1, RBM5, NUP98, REST, PRDX6, CCNL2, RBM7, SAP18, RPS13, SRSF7, RBM39, ZBTB7A, SRRM1, SRSF4, CDK11, PIK3R1, SNW1, LOC701413, RPS6KB1, ARGLU1, C1QBP, TIAL1, DYRK1A, DDX5,
DDX17, ZPR1, THRAP3, NSRP1, H1-3, RBM47, SLC38A2, TIA1, RBM8A, CELF3, LOC713490, NCBP1, NOVA1, LARP7, JMJD6, FMR1, CELF5, U2AF2, SRSF8, RBM15B, KHDRBS2, RBM23, MXRA7, HABP4, RBM25,
TMBIM6, SAP30BP, SRSF10, SRSF9

GO term: regulation of RNA splicing
Any process that modulates the frequency, rate or extent of RNA splicing, the process of removing sections of the primary RNA transcript to remove sequences not present in the mature form of the RNA and joining the remaining sections to form the mature form of the RNA.
Identifier: GO:0043484
Parent terms: is a regulation of gene expression; is a regulation of primary metabolic process
Regulates: regulates RNA splicing
Child terms with annotated genes: negative regulation of RNA splicing (16); positive regulation of RNA splicing (21); regulation of mRNA splicing, via spliceosome (79)
